SIPA1
Homo sapiens, miEAA, NPInter mature

microRNAs (2):
hsa-miR-1249-3p, hsa-miR-216a-3p
